Organism: Schizosaccharomyces pombe
Source: Gene Ontology annotations
Aspect: biological process
Evidence codes: ISO sequence orthology

Genes annotated directly (1):
- SPOM_SPBC1773.13 (aromatic aminotransferase): involved in, ISO

GO term: aromatic amino acid catabolic process
The chemical reactions and pathways resulting in the breakdown of an amino acid whose structure includes an aromatic ring.
Identifier: GO:0009074
Synonyms: aromatic amino acid family breakdown; aromatic amino acid family catabolism; aromatic amino acid family degradation
Parent terms: is a aromatic amino acid metabolic process; is a carboxylic acid catabolic process
